Organism: Homo sapiens
Source: miEAA, HMDD precursor

microRNAs (11):
hsa-mir-505, hsa-mir-148b, hsa-mir-99a, hsa-let-7e, hsa-mir-500b, hsa-mir-195, hsa-mir-17, hsa-mir-99b, hsa-mir-125a, hsa-mir-223, hsa-mir-146b

microRNA set: Synovial Sarcoma
